Transcription factor: ZNF761 (zinc finger protein 761)
Species: Homo sapiens
Database: ChEA3 tissue library, colon
Content: genes co-expressed with the factor in samples of this tissue

Co-expressed genes (300):
BMS1P2, AC068279.3, KLRA1P, PARGP1, BP-2189O9.2, CEP164P1, ADAM20P1, BMS1P4, AGAP5, LINC00674, UBE2Q2P2, ZNF705EP, AC007875.2, DCP1A, CCDC192, RP11-755J8.1, RP11-726G1.1, VPS11, ANKRD18CP, KRTAP5-11, RP11-295P9.13, RP11-340E6.1, AC009120.3, OR7E126P, RP11-453E17.3,
NR2E3, ZFP90, R3HDML, PZP2P, ZNF137P, ULK4P2, CDH9, CR848007.2, KIF28P, AC016582.2, RP11-23J9.7, CDRT15, RP11-146B14.1, RP11-508N22.9, RP11-496H1.1, ST3GAL1P1, RP11-572F4.1, PRSS51, ENPP7P1, RP11-55J15.2, SPDYE1, SMURF2P1, FAM90A2P, CTC-459F4.6, AC004381.8,
HMGB1P35, LRRC37BP1, AGAP4, FBP2, RP11-353N4.5, ZNF550, PRIM2, CASP8AP2, FAM238A, RP11-894J14.5, ENPP7P2, RAB28P5, RP11-392E22.5, HCG22, RP11-113D6.10, RP11-262H14.11, TDH, XX-FW81066F1.2, ALX3, WEE2, YTHDF3, RP11-458D21.5, RP11-480I12.9, C5orf67, CTC-250P20.2,
CLEC20A, PDPK2P, AP002884.2, HSFY2, NBPF5P, CYP4F23P, AC010642.2, RP11-106M3.2, PFN1P6, RP11-440I14.4, COX7BP2, PDZK1P1, RP11-50E11.2, METTL21EP, SYT16, BPIFB9P, RP3-511B24.5, CTD-2313N18.7, ENPP7P4, HMGN2P35, MRPL35P3, RAB40A, RP11-74M13.5, RFPL1, CLDN34,
RP5-875O13.6, RP11-266K4.1, OR2A1, OR5BK1P, ZNF705A, AC010547.9, PFN1P3, RP11-64D22.5, RP11-586K12.13, RP11-119D9.4, RP11-84A14.6, RPSAP41, AC130709.1, RP11-403I13.9, KCNK4, RP11-690I21.3, CCDC179, DEFB131A, SPDYE18, RP11-303G3.6, RP11-141C7.5, RP11-369J21.13, DEFB109D, RP11-100G15.12, RP5-937E21.8,
TEX12, RP11-403I13.4, RP11-885B4.2, HMGN2P38, GPR79P, DEFB109B, SLC25A24P1, CTXN2, RP11-382B18.5, AC213203.1, CPLX3, GNRHR, TAS2R12P, IFITM4P, RP13-210D15.4, MOXD2P, CTD-2207L17.1, BMS1P7, HMGN2P47, MRPS6P2, RP11-481L19.3, ENPP7P7, GIMD1, GJA9, RP11-157L3.6,
PPP1R2P1, CTC-295J13.3, ZNF839P1, FAM25BP, RP3-465N24.5, ENPP7P3, MED28P7, NPPA, CTD-2285G11.1, RP11-481L19.2, RP1-172N19.1, RP11-15B24.3, RPL23AP64, GLUD1P6, AC131097.4, RP13-210D15.9, UOX, AP005242.1, SPINK7, TRIM17, BMS1P3, PTP4A1P6, ACOT6, AGAP10P, TRGV1,
OR8T1P, RP11-404P21.9, PGBD4P3, AC025263.3, RP11-1221G12.2, CSPG4P10, PCBP2, RP11-23J9.6, PFN1P4, RP11-204M4.2, AC144568.4, AC090958.5, RP11-214K3.25, DEFB109A, OR52H2P, PARP4P3, PPP2R2D, DASS-23B5.1, ANTXRLP1, NUPR2, FAM25A, AC005779.2, ABCB1, RP11-727A23.8, RP4-777O23.3,
TEX21P, FAM182B, RPL13P6, RP11-553K23.2, AC007228.8, GPR61, AC007283.4, RP4-614O4.11, RP11-495P10.10, RP11-433C9.3, CSNK1A1P1, STRIP1, RP13-33H18.1, CEACAM20, MGAM2, CYP4A26P, BP-2171C21.2, RP11-551L14.8, RP11-574E24.3, RP11-343C2.9, RBMY2EP, FAM25G, OR7E13P, TRIM26BP, RP5-1173I20.1,
RP11-113C12.4, GRIFIN, CTD-2547E10.6, NUP210P3, RP11-402G3.5, SLC71A3P, ERLEC1P1, OR2C3, ZNF337, RP11-1223D19.1, PFN1P10, RP11-474N8.9, SPDYE5, RAB40AL, ANOS2P, AKR1C8, AC114737.3, OR52V1P, TTC36, AF011889.5, SERTM2, LRRC7, RP11-12A20.11, UHRF2P1, AC005154.7,
CSPG4P11, RP11-206L10.8, TMC3, ZNF883, PGA5, GOLGA8M, FAM86HP, RP11-96C23.11, RP11-1396O13.1, OR5AH1P, PPP1R2P2, RPL7P42, RP11-100G15.10, AC007272.3, KRT89P, SLC16A6P1, RP11-403P17.5, AC007326.1, DCST1, SCAMP1, GRM3, CD99P1, AC055876.1, BP-21264C1.1, SULT1A3,
NFATC3, CCDC180, SLC6A21P, SEC16B, RPS21P4, SSPOP, RP11-330M2.4, RP11-343C2.7, RP13-512J5.1, RP11-69H7.2, CDC50CP, RP11-98L12.2, CCDC200, ZFP92, BMS1P12, EIF4ENIF1, HMGN2P27, CCDC150P1, RP11-260N14.1, FAM91A1, TMED11P, OR6E1P, SIGLEC22P, CDIPTOSP, SNX18P26
